GO term: alpha,alpha-trehalose-phosphate synthase complex (UDP-forming)
Species: Nakaseomyces glabratus CBS 138
Database: Gene Ontology annotations
Description: A protein complex that possesses alpha,alpha-trehalose-phosphate synthase (UDP-forming) and trehalose-phosphatase activities, and thus catalyzes two reactions in trehalose biosynthesis. In the complex identified in Saccharomyces, Tps1p has alpha,alpha-trehalose-phosphate synthase (UDP-forming) activity, Tps2p has trehalose 6-phosphate phosphatase activity; Tps3p is a regulatory subunit, and an additional subunit, Tsl1p, may be present.
Identifier: GO:0005946
Synonyms: trehalose-6-phosphate synthase complex; trehalose-6-phosphate synthase/phosphatase; UDP-glucose-glucosephosphate glucosyltransferase complex
Parent terms: is a transferase complex; part of cytoplasm
Aspect: cellular component
Evidence codes: IEA electronic annotation

Genes annotated directly (1):
- NTH1: part of, IEA
